Abnormal Orientation Of Cochlear Hair Cell Stereociliary Bundles MP:0004522
Mus musculus, Enrichr library MGI Mammalian Phenotype Level 4 2024

Set type: genes associated with a phenotype
Resource: http://www.informatics.jax.org/

Genes (16):
Fat4, Myo6, Scrib, Ush1g, Osbpl2, Vangl1, Eya1, Dchs1, Cdh23, Ush1c, Dvl3, Grxcr2, Jag2, Myo7a, Pcdh15, Vangl2
